LISURIDE
Homo sapiens, Probes & Drugs

Targets (27):
- ADRA1A (adrenoceptor alpha 1A): biochemical pActivity 7.94
- ADRA1B (adrenoceptor alpha 1B): biochemical pActivity 7.19
- ADRA1D (adrenoceptor alpha 1D): biochemical pActivity 8.53
- ADRA2A (adrenoceptor alpha 2A): biochemical pActivity 9.52
- ADRA2B (adrenoceptor alpha 2B): biochemical pActivity 9.6
- ADRA2C (adrenoceptor alpha 2C): biochemical pActivity 9.4
- ADRB1 (adrenoceptor beta 1): biochemical pActivity 7.63
- ADRB2 (adrenoceptor beta 2): biochemical pActivity 7.78
- CPT2 (carnitine palmitoyltransferase 2): biochemical pActivity 6.87
- DRD1 (dopamine receptor D1): biochemical pActivity 7.19
- DRD2 (dopamine receptor D2): biochemical pActivity 9.18
- DRD3 (dopamine receptor D3): biochemical pActivity 9.55
- DRD4 (dopamine receptor D4): biochemical pActivity 8.34
- DRD5 (dopamine receptor D5): biochemical pActivity 7.78
- HRH1 (histamine receptor H1): biochemical pActivity 7.46
- HRH2 (histamine receptor H2): biochemical pActivity 6.94
- HRH4 (histamine receptor H4): biochemical pActivity 5.3
- HTR1A (5-hydroxytryptamine receptor 1A): biochemical pActivity 9.4
- HTR1B (5-hydroxytryptamine receptor 1B): biochemical pActivity 7.76
- HTR1D (5-hydroxytryptamine receptor 1D): biochemical pActivity 9.01
- HTR1E (5-hydroxytryptamine receptor 1E): biochemical pActivity 7.35
- HTR2A (5-hydroxytryptamine receptor 2A): biochemical pActivity 8.42
- HTR2B (5-hydroxytryptamine receptor 2B): biochemical pActivity 8.87
- HTR2C (5-hydroxytryptamine receptor 2C): biochemical pActivity 8.18
- HTR5A (5-hydroxytryptamine receptor 5A): biochemical pActivity 8.51
- HTR6 (5-hydroxytryptamine receptor 6): biochemical pActivity 8.14
- HTR7 (5-hydroxytryptamine receptor 7): biochemical pActivity 8.17
